# TERB1 (telomere repeat binding bouquet formation protein 1)

Organism: Homo sapiens
Source: ChEA3 tissue library, liver
Content: genes co-expressed with the factor in samples of this tissue

Co-expressed genes (300):
AL354828.2 CFAP97D1 ZNF556 ZIM3 RP11-124D2.7 RP11-2I17.1 HMGB1P39 RBM22P2 AC073065.3 ELOCP33 MRPS17P1 DRAXIN MYT1L C1orf167 AC110926.4 RP11-809N15.3 AC074019.2 UQCRHL P2RX5-TAX1BP3 RP11-339B9.1 ATP1A4 ZNF716 PSPN RP11-307A17.2 MORN3
NACA4P RNF222 AC009967.3 ZNF99 RP11-229P13.2 NANOG RP11-648O15.1 NPFFR1 AL354828.1 ZNF665 RP13-198D9.4 SLC24A2 DUSP28 NUDT19 RPS6P20 TSLIG3C CACYBPP2 CFAP299 AP006285.1 AP006285.2 RP11-24B13.2 ZNF793 CTD-2521M24.4 AL353898.1 ZBTB8B
HSPD1P6 SAG C14orf39 DISP2 HAP1 ZNF726 ZNF554 SLC52A1 CACNG8 TLL2 OR7D2 CMB9-22P13.1 RP5-961K14.2 SPACA9 INGX RP5-859M6.1 AP5S1 PDZD7 DLEU1 NME7 TMEM17 ZNF382 AC073551.1 ZIK1P1 LRRC36
MTND4P30 AC010886.2 CHST6 RP11-566K19.12 NOS2P3 ZNF90 CTC-543D15.1 ZNF713 RIMS2 MOBP RP11-208P4.1 C9orf85 SLC24A4 POLR3K SLC36A2 E2F3P2 LRRD1 AC012454.4 RPS6KA5 IZUMO2 TMEM145 GOT2P2 RP11-77H9.1 MTCO1P25 ZNF101
CTB-167G5.6 AC018738.2 KCNA7 CYP4F8 RP11-889L3.4 IHO1 SFR1 FAM227A C2orf81 RPS6P25 BCL2L15 UQCRFS1P1 RP11-586D19.1 RNASEK-C17orf49 RP11-570L14.1 ZNF347 ZNF90P3 PABIR3 LPAR5 MTFMT AC111200.2 BNIP3P28 DEGS2 GAPDHP40 IGHVII-20-3
CTRC PRELID1P1 FTH1P4 ZNF321P AL049794.1 PHKG1 MGC2752 PTGES3L NPM1P6 BOLL IGHVII-30-43 TCF23 DMC1 ZBTB8A EEF1B2P4 KRTAP9-6 RP11-331G2.6 POU5F1B UBXN2A CCDC74BP1 EIF4A1P4 TIMM22 GABRG3 ZNF283 OR13I1P
CIMIP2A OPRD1 RSPH9 METTL2B GET1 ZNF843 RP11-15G8.1 RP3-499B10.3 ATG10 BECN1 DDX25 SLC19A4P TECRP1 POTEKP TSPAN10 RP5-988G15.1 CTC-539A10.7 DOCK8-AS1 PPP5D1P TMEM68 CFAP251 SLITRK5 AL928654.7 RPL36A-HNRNPH2 C1orf174
C19orf33 ZNF506 RP11-804M7.1 TUBA4A TRIM7 WFDC8 GABARAPL2 MYCBP LRTOMT MIEN1 ZC3H12D RP11-382D8.5 RP11-270M14.1 ATP5MJ UBA52P6 FLJ42102 SLC35E3 RPL21P40 CCR6 CDHR4 SSBP2 SNAPIN EIF5AL1 RP11-234B24.6 C3orf49
RP11-415K20.1 GAPDHP72 RP13-130D24.1 PLEKHD1 LRRC57 RPS20P22 ABITRAM WDR31 RAB11A ANKRD19P RP11-266I3.1 RP11-484L7.1 AC069542.1 CIBAR1P2 AC011933.2 BCAS4 BANF1P3 SENP3-EIF4A1 PRR23C LCTL PPIAP13 TMEM236 CFAP107 AC000367.1 MRPL48
NACA3P ACTL11P MYL10 AKIP1 TBXA2R RP1-34L19.1 ATAD3C TMPRSS12 HMGB1P8 CTB-102L5.4 DNAAF10 RP4-701O16.5 MTCO1P14 MSL3B RNFT2 CTC-260F20.3 DGKB TDRD12 HES2 PCBD2 ATP5F1EP2 LA16C-3G11.7 PCDHA9 GRK4 TECR
PCDH11Y RPL23AP24 KCNMB1 CENPL GAPDHP65 KIR3DX1 DOC2A LINC03042 DIRAS2 SPC25 GAPDHP61 POMZP3 YWHAQP5 LRRC74B ZNG1C UBBP4 MIF4GD EYS ZDHHC24 ASB8 SH3BGRL3 RABIF AC005480.1 HDAC8 EIF4E
H3-3A POLR2G RPL24P2 CFAP74 RP11-692N5.2 RP11-310N16.1 CTD-2192J16.20 AC019109.1 ZNF829 URGCP-MRPS24 SMIM31 NEK5 NOS1 AICDA RP11-364L4.1 MPV17 TRMT10B TRIM13 RIMKLA HMGB1P5 LAMTOR1 TFF1 RP11-169L17.3 TRPM4 VASH2
